GO term: DNA damage tolerance
Species: Rattus norvegicus
Database: Gene Ontology annotations
Description: A process that promotes the bypass of single-stranded DNA lesions encountered by DNA polymerases during DNA replication, thereby preventing replication fork stalling and allowing completion of DNA replication without removing the damage.
Identifier: GO:0006301
Synonyms: postreplication DNA repair; postreplication repair
Parent terms: is a DNA metabolic process; is a DNA damage response; part of DNA replication
Child terms with annotated genes: translesion synthesis (24); error-free postreplication DNA repair (3)
Aspect: biological process
Evidence codes: IBA biological aspect of ancestor; IEA electronic annotation; ISO sequence orthology; ISS sequence or structural similarity

Genes annotated directly (8):
- Ube2b (ubiquitin-conjugating enzyme E2B): involved in, ISO
- Aktip (AKT interacting protein): involved in, IBA
- Ube2v2 (ubiquitin conjugating enzyme E2 V2): involved in, IBA
- Rad18 (RAD18 E3 ubiquitin protein ligase): involved in, IEA
- Brca1 (BRCA1, DNA repair associated): involved in, ISO
- Ube2n (ubiquitin-conjugating enzyme E2N): acts upstream of, ISO | involved in, IBA
- Msh2 (mutS homolog 2): acts upstream of or within, ISO | involved in, ISS; ISO
- Polh (DNA polymerase eta): acts upstream of or within, ISO | involved in, IEA

Further genes annotated to more specific terms (25):
Ube2v1, Ube2v1l1, Mad2l2, Dtl, Pclaf, Haus3, Pold2, Poli, Vcp, Pold1, Primpol, Faap20, Pole2, Zbtb1, LOC100363428, Parp10, Poln, Rev1, Sprtn, Pold3, Polq, Rev3l, Polk, Poldip2, Pcna
